Maturation of SSU-rRNA (GO:0030490)
Homo sapiens, Enrichr library GO Biological Process 2026

Set type: genes annotated to a Gene Ontology biological process
Resource: http://www.geneontology.org/

Genes (62):
AATF BMS1 DCAF13 DDX52 DHX37 DNTTIP2 EMG1 FBL FCF1 FSAF1 HEATR1 IMP3 IMP4 KRR1 LSM6 MPHOSPH10 NAT10 NGDN NOB1 NOC4L NOL10 NOL11 NOL6 NOL7 NOP14
NOP56 NOP58 PNO1 PWP2 RCL1 RIOK1 RIOK2 RIOK3 RPS13 RPS14 RPS16 RPS19 RPS28 RRP36 RRP7A RRP9 SNU13 SRFBP1 TBL3 TRMT112 TSR1 TSR2 TSR3 UTP11 UTP14A
UTP15 UTP18 UTP20 UTP25 UTP3 UTP4 UTP6 WDR3 WDR36 WDR43 WDR46 WDR75
